Armodafinil
Homo sapiens, DSigDB

Evidence: approved drug, PubChem bioassay activity

Targets (1):
- SLC6A3 (solute carrier family 6 member 3)
